Organism: Homo sapiens
Source: miEAA, GO Annotations indirect mature

microRNAs (851):
hsa-miR-6890-5p, hsa-miR-548as-3p, hsa-miR-1247-3p, hsa-miR-671-5p, hsa-miR-5010-5p, hsa-miR-503-5p, hsa-miR-125a-3p, hsa-miR-206, hsa-miR-1238-5p, hsa-miR-23a-3p, hsa-miR-3200-3p, hsa-miR-7151-3p, hsa-miR-520c-3p, hsa-miR-548j-3p, hsa-miR-6838-5p, hsa-miR-4747-3p, hsa-miR-4697-5p, hsa-miR-548ap-3p, hsa-miR-1307-3p, hsa-let-7e-5p, hsa-miR-10b-5p, hsa-miR-19a-5p, hsa-miR-3960, hsa-miR-152-5p, hsa-miR-7111-3p,
hsa-miR-6806-3p, hsa-miR-3194-3p, hsa-miR-4423-5p, hsa-miR-6749-5p, hsa-miR-6819-5p, hsa-miR-6864-3p, hsa-miR-199a-5p, hsa-miR-6842-5p, hsa-miR-890, hsa-miR-574-5p, hsa-miR-124-3p, hsa-miR-6881-3p, hsa-miR-4457, hsa-miR-6812-5p, hsa-miR-15b-5p, hsa-miR-4695-5p, hsa-miR-4642, hsa-miR-8063, hsa-miR-3940-5p, hsa-miR-1288-5p, hsa-miR-548m, hsa-miR-6790-5p, hsa-miR-6862-5p, hsa-miR-2681-5p, hsa-miR-6796-3p,
hsa-miR-658, hsa-miR-216b-5p, hsa-miR-298, hsa-miR-4313, hsa-miR-92a-3p, hsa-miR-19b-1-5p, hsa-miR-6129, hsa-miR-6808-5p, hsa-miR-569, hsa-miR-3191-5p, hsa-miR-6772-3p, hsa-miR-570-3p, hsa-miR-6865-3p, hsa-miR-526b-3p, hsa-miR-186-5p, hsa-miR-4308, hsa-miR-3153, hsa-miR-370-3p, hsa-miR-606, hsa-miR-758-5p, hsa-miR-5585-3p, hsa-miR-30c-5p, hsa-miR-1233-3p, hsa-miR-6884-5p, hsa-miR-302c-3p,
hsa-miR-4793-3p, hsa-miR-6740-3p, hsa-miR-486-3p, hsa-miR-4802-3p, hsa-miR-223-3p, hsa-miR-873-5p, hsa-miR-4797-5p, hsa-miR-2682-5p, hsa-miR-3668, hsa-miR-27b-5p, hsa-miR-181d-5p, hsa-miR-4684-5p, hsa-miR-625-3p, hsa-miR-6752-3p, hsa-miR-466, hsa-miR-6506-5p, hsa-miR-6779-5p, hsa-miR-3185, hsa-miR-1229-3p, hsa-miR-495-5p, hsa-miR-4777-3p, hsa-miR-4520-3p, hsa-miR-4682, hsa-miR-877-3p, hsa-miR-874-5p,
hsa-miR-8072, hsa-miR-26a-5p, hsa-miR-625-5p, hsa-miR-6785-5p, hsa-miR-125b-2-3p, hsa-miR-4694-3p, hsa-miR-1275, hsa-miR-642b-3p, hsa-miR-1272, hsa-miR-520a-3p, hsa-miR-224-3p, hsa-miR-6833-3p, hsa-miR-4739, hsa-miR-1292-3p, hsa-let-7i-5p, hsa-miR-4796-3p, hsa-miR-3160-3p, hsa-miR-6839-3p, hsa-miR-648, hsa-miR-3130-3p, hsa-miR-5089-5p, hsa-miR-3659, hsa-miR-548v, hsa-miR-628-3p, hsa-miR-6809-5p,
hsa-miR-1257, hsa-miR-4685-5p, hsa-miR-3680-5p, hsa-miR-548c-3p, hsa-miR-675-5p, hsa-miR-208b-5p, hsa-miR-367-3p, hsa-miR-7975, hsa-miR-6504-3p, hsa-miR-103a-3p, hsa-miR-1234-3p, hsa-miR-548at-3p, hsa-miR-6757-3p, hsa-miR-381-5p, hsa-let-7b-5p, hsa-miR-149-5p, hsa-miR-1256, hsa-miR-5195-3p, hsa-miR-5684, hsa-miR-6792-3p, hsa-miR-6895-3p, hsa-miR-183-5p, hsa-miR-1299, hsa-miR-5692c, hsa-miR-1306-5p,
hsa-miR-8085, hsa-miR-5006-3p, hsa-miR-889-3p, hsa-miR-3124-3p, hsa-miR-4758-5p, hsa-miR-22-3p, hsa-miR-548ay-3p, hsa-miR-6765-5p, hsa-miR-6127, hsa-miR-374c-5p, hsa-miR-3663-3p, hsa-miR-4784, hsa-miR-6731-5p, hsa-miR-641, hsa-miR-6791-5p, hsa-miR-362-3p, hsa-miR-6801-3p, hsa-miR-377-3p, hsa-miR-6720-5p, hsa-miR-376c-3p, hsa-miR-4507, hsa-miR-4524b-3p, hsa-miR-6818-5p, hsa-miR-375-3p, hsa-miR-758-3p,
hsa-miR-590-3p, hsa-miR-6132, hsa-miR-4735-5p, hsa-miR-139-3p, hsa-miR-222-3p, hsa-miR-196a-5p, hsa-miR-6799-3p, hsa-miR-4279, hsa-miR-1321, hsa-miR-4510, hsa-miR-5700, hsa-miR-4756-3p, hsa-miR-10a-5p, hsa-miR-4666a-5p, hsa-miR-6868-3p, hsa-miR-205-5p, hsa-miR-4724-3p, hsa-miR-6893-3p, hsa-miR-3138, hsa-miR-30b-3p, hsa-miR-122-3p, hsa-miR-3620-3p, hsa-miR-424-5p, hsa-miR-3173-5p, hsa-miR-19a-3p,
hsa-miR-3667-3p, hsa-miR-373-3p, hsa-miR-3140-3p, hsa-miR-4659b-3p, hsa-miR-4256, hsa-miR-190a-3p, hsa-miR-1913, hsa-miR-6853-3p, hsa-miR-6804-5p, hsa-miR-4253, hsa-miR-7973, hsa-miR-6794-5p, hsa-miR-29b-1-5p, hsa-miR-922, hsa-miR-3116, hsa-miR-1910-3p, hsa-miR-497-5p, hsa-miR-4329, hsa-miR-21-5p, hsa-miR-30d-5p, hsa-miR-4454, hsa-miR-4659a-3p, hsa-miR-3685, hsa-miR-1281, hsa-miR-646,
hsa-miR-30e-3p, hsa-miR-34b-3p, hsa-miR-17-3p, hsa-miR-4710, hsa-miR-510-5p, hsa-miR-302b-5p, hsa-miR-6885-3p, hsa-miR-6837-5p, hsa-miR-6793-3p, hsa-miR-516b-5p, hsa-miR-655-3p, hsa-miR-642a-5p, hsa-miR-888-5p, hsa-miR-372-3p, hsa-miR-7112-5p, hsa-miR-548aj-3p, hsa-miR-1267, hsa-miR-4798-3p, hsa-miR-4775, hsa-miR-1206, hsa-miR-3942-3p, hsa-miR-3190-5p, hsa-miR-4445-5p, hsa-miR-106b-5p, hsa-miR-181a-5p,
hsa-miR-203a-3p, hsa-miR-6754-3p, hsa-miR-324-3p, hsa-miR-7160-5p, hsa-miR-3929, hsa-miR-6771-5p, hsa-miR-8485, hsa-miR-214-5p, hsa-miR-6747-5p, hsa-miR-4698, hsa-miR-766-3p, hsa-miR-7162-5p, hsa-miR-216a-5p, hsa-miR-1226-3p, hsa-miR-412-3p, hsa-miR-4731-5p, hsa-miR-219b-3p, hsa-miR-215-5p, hsa-miR-181c-5p, hsa-miR-1249-5p, hsa-miR-627-3p, hsa-miR-371a-5p, hsa-miR-6512-3p, hsa-miR-181d-3p, hsa-miR-5582-3p,
hsa-miR-449b-3p, hsa-miR-6893-5p, hsa-miR-155-3p, hsa-miR-193b-3p, hsa-miR-6791-3p, hsa-miR-6799-5p, hsa-miR-4294, hsa-miR-4485-5p, hsa-miR-4733-3p, hsa-miR-3605-5p, hsa-miR-6780a-3p, hsa-miR-548q, hsa-miR-924, hsa-miR-7976, hsa-miR-7107-5p, hsa-miR-3170, hsa-miR-193b-5p, hsa-miR-4487, hsa-miR-384, hsa-miR-4297, hsa-miR-6510-5p, hsa-miR-424-3p, hsa-miR-34a-5p, hsa-miR-1277-5p, hsa-miR-6084,
hsa-miR-519a-3p, hsa-miR-6837-3p, hsa-miR-4488, hsa-miR-3202, hsa-miR-4722-3p, hsa-miR-578, hsa-miR-520g-3p, hsa-miR-17-5p, hsa-miR-449c-3p, hsa-miR-2276-3p, hsa-miR-6888-3p, hsa-miR-6811-5p, hsa-miR-208a-5p, hsa-miR-3192-5p, hsa-miR-4524b-5p, hsa-miR-6739-5p, hsa-miR-6511a-5p, hsa-miR-6797-5p, hsa-miR-153-5p, hsa-miR-6813-3p, hsa-miR-99b-3p, hsa-miR-4632-5p, hsa-miR-3664-3p, hsa-miR-4267, hsa-miR-4480,
hsa-miR-6778-3p, hsa-miR-4740-3p, hsa-let-7g-3p, hsa-miR-6855-5p, hsa-miR-4687-5p, hsa-miR-6894-3p, hsa-miR-5196-5p, hsa-miR-3920, hsa-miR-7853-5p, hsa-miR-8070, hsa-miR-4723-5p, hsa-miR-764, hsa-miR-4312, hsa-miR-5692a, hsa-miR-6749-3p, hsa-miR-3689e, hsa-miR-4707-3p, hsa-miR-3074-5p, hsa-miR-940, hsa-miR-6888-5p, hsa-miR-3714, hsa-miR-4668-3p, hsa-miR-6811-3p, hsa-miR-6861-5p, hsa-miR-759,
hsa-miR-6788-5p, hsa-miR-4773, hsa-miR-103a-2-5p, hsa-miR-6831-5p, hsa-miR-5587-3p, hsa-miR-20b-5p, hsa-miR-4643, hsa-miR-302e, hsa-miR-5571-3p, hsa-miR-372-5p, hsa-miR-6741-3p, hsa-miR-6853-5p, hsa-miR-6836-5p, hsa-miR-4635, hsa-miR-199b-5p, hsa-miR-513b-5p, hsa-miR-31-5p, hsa-miR-660-3p, hsa-miR-365a-3p, hsa-miR-4709-3p, hsa-miR-6739-3p, hsa-miR-29a-5p, hsa-miR-3661, hsa-miR-4786-3p, hsa-miR-493-5p,
hsa-miR-6069, hsa-miR-488-3p, hsa-miR-5692b, hsa-miR-874-3p, hsa-miR-4804-3p, hsa-miR-6746-5p, hsa-miR-132-3p, hsa-miR-9500, hsa-miR-128-1-5p, hsa-miR-4762-5p, hsa-miR-4658, hsa-miR-3158-3p, hsa-miR-5188, hsa-miR-5197-3p, hsa-miR-4441, hsa-miR-3178, hsa-miR-583, hsa-miR-6780a-5p, hsa-miR-561-3p, hsa-miR-548am-3p, hsa-miR-548e-5p, hsa-miR-4438, hsa-miR-4641, hsa-miR-382-3p, hsa-miR-1250-3p,
hsa-miR-8071, hsa-miR-519e-5p, hsa-miR-526b-5p, hsa-miR-543, hsa-miR-4436b-3p, hsa-miR-106a-5p, hsa-miR-6829-3p, hsa-miR-5581-5p, hsa-miR-520d-3p, hsa-miR-3658, hsa-miR-93-5p, hsa-miR-665, hsa-miR-4728-5p, hsa-miR-613, hsa-miR-8055, hsa-miR-520e-3p, hsa-miR-6721-5p, hsa-miR-582-3p, hsa-miR-30e-5p, hsa-miR-4533, hsa-miR-6832-3p, hsa-miR-149-3p, hsa-miR-4428, hsa-miR-4760-3p, hsa-miR-744-3p,
hsa-miR-6754-5p, hsa-miR-6870-5p, hsa-miR-8057, hsa-miR-2277-5p, hsa-miR-7844-5p, hsa-miR-8082, hsa-miR-6499-5p, hsa-miR-3692-3p, hsa-miR-6516-5p, hsa-miR-6133, hsa-miR-6086, hsa-miR-5572, hsa-miR-6499-3p, hsa-miR-4524a-3p, hsa-miR-7111-5p, hsa-miR-4433a-3p, hsa-miR-942-5p, hsa-miR-597-5p, hsa-miR-597-3p, hsa-miR-5589-5p, hsa-miR-3689a-3p, hsa-miR-380-5p, hsa-miR-584-5p, hsa-miR-4262, hsa-miR-6849-3p,
hsa-miR-3612, hsa-miR-516b-3p, hsa-miR-6832-5p, hsa-miR-6511b-3p, hsa-miR-100-5p, hsa-miR-512-5p, hsa-miR-302d-3p, hsa-miR-3934-5p, hsa-miR-367-5p, hsa-miR-1266-3p, hsa-miR-520h, hsa-miR-4776-3p, hsa-miR-1825, hsa-miR-659-3p, hsa-miR-4757-5p, hsa-miR-99a-3p, hsa-miR-6877-3p, hsa-miR-6866-5p, hsa-miR-3684, hsa-miR-4704-3p, hsa-miR-6825-5p, hsa-miR-4314, hsa-miR-942-3p, hsa-miR-6867-5p, hsa-miR-873-3p,
hsa-miR-500a-3p, hsa-miR-631, hsa-miR-196b-5p, hsa-miR-30c-1-3p, hsa-miR-2392, hsa-miR-6511b-5p, hsa-miR-3689d, hsa-miR-5691, hsa-miR-378a-5p, hsa-miR-6805-5p, hsa-miR-377-5p, hsa-miR-6790-3p, hsa-miR-23b-3p, hsa-miR-492, hsa-miR-6862-3p, hsa-miR-6728-3p, hsa-miR-6734-3p, hsa-miR-182-3p, hsa-miR-4726-5p, hsa-miR-24-3p, hsa-miR-5586-5p, hsa-miR-591, hsa-miR-4768-5p, hsa-miR-4713-3p, hsa-miR-4525,
hsa-miR-1207-5p, hsa-miR-4466, hsa-miR-5186, hsa-miR-548ae-3p, hsa-miR-6846-5p, hsa-miR-146b-3p, hsa-miR-6807-5p, hsa-miR-6732-5p, hsa-miR-5100, hsa-miR-4422, hsa-miR-30c-2-3p, hsa-miR-33a-5p, hsa-miR-1915-3p, hsa-miR-218-1-3p, hsa-miR-4726-3p, hsa-miR-6747-3p, hsa-miR-7161-3p, hsa-miR-765, hsa-miR-6776-5p, hsa-miR-6511a-3p, hsa-miR-4435, hsa-miR-6818-3p, hsa-miR-3127-3p, hsa-miR-6783-5p, hsa-miR-6894-5p,
hsa-miR-7515, hsa-miR-6077, hsa-miR-3689a-5p, hsa-miR-105-5p, hsa-miR-1225-3p, hsa-miR-331-3p, hsa-miR-519b-3p, hsa-miR-4638-3p, hsa-miR-3674, hsa-miR-7110-5p, hsa-miR-6875-3p, hsa-miR-4802-5p, hsa-miR-431-5p, hsa-miR-301a-5p, hsa-miR-6514-3p, hsa-miR-6764-5p, hsa-miR-212-5p, hsa-miR-6730-5p, hsa-miR-6851-5p, hsa-miR-875-3p, hsa-miR-6756-3p, hsa-miR-6735-5p, hsa-miR-508-5p, hsa-miR-1286, hsa-miR-5093,
hsa-miR-6781-5p, hsa-miR-506-5p, hsa-miR-423-3p, hsa-miR-4467, hsa-miR-3689b-5p, hsa-miR-146a-5p, hsa-miR-3689f, hsa-miR-382-5p, hsa-miR-504-5p, hsa-miR-4278, hsa-miR-4708-3p, hsa-miR-5690, hsa-miR-4662b, hsa-miR-577, hsa-miR-1252-3p, hsa-miR-663b, hsa-miR-1248, hsa-miR-15b-3p, hsa-miR-650, hsa-miR-6733-5p, hsa-miR-4755-5p, hsa-miR-29c-5p, hsa-miR-4324, hsa-miR-129-5p, hsa-miR-582-5p,
hsa-miR-519c-3p, hsa-miR-651-5p, hsa-miR-4647, hsa-miR-4426, hsa-miR-544b, hsa-miR-4678, hsa-miR-5004-3p, hsa-miR-26b-5p, hsa-miR-4720-3p, hsa-miR-3689c, hsa-miR-6744-3p, hsa-miR-6753-5p, hsa-miR-6808-3p, hsa-miR-593-3p, hsa-miR-3609, hsa-miR-4448, hsa-miR-3120-5p, hsa-miR-128-2-5p, hsa-miR-150-5p, hsa-miR-4753-3p, hsa-miR-30a-5p, hsa-miR-4328, hsa-miR-3614-5p, hsa-miR-125a-5p, hsa-miR-5011-5p,
hsa-miR-7704, hsa-miR-4716-3p, hsa-miR-7977, hsa-miR-6508-3p, hsa-miR-4772-3p, hsa-miR-4795-3p, hsa-miR-1273h-5p, hsa-miR-4747-5p, hsa-miR-365b-3p, hsa-miR-218-2-3p, hsa-miR-130b-5p, hsa-miR-6500-3p, hsa-miR-16-5p, hsa-miR-4767, hsa-miR-6514-5p, hsa-miR-15a-5p, hsa-miR-615-3p, hsa-miR-1827, hsa-miR-19b-3p, hsa-miR-1304-5p, hsa-miR-192-3p, hsa-miR-1200, hsa-miR-610, hsa-miR-5688, hsa-miR-6826-3p,
hsa-miR-134-5p, hsa-miR-2861, hsa-miR-6879-5p, hsa-miR-522-3p, hsa-miR-203a-5p, hsa-miR-371b-5p, hsa-miR-302f, hsa-miR-4787-5p, hsa-let-7a-2-3p, hsa-miR-214-3p, hsa-miR-5787, hsa-miR-3156-5p, hsa-miR-301b-5p, hsa-miR-483-3p, hsa-miR-7110-3p, hsa-miR-1304-3p, hsa-miR-485-5p, hsa-miR-194-3p, hsa-miR-6740-5p, hsa-miR-2115-5p, hsa-miR-3928-5p, hsa-miR-6089, hsa-miR-484, hsa-miR-4455, hsa-miR-34b-5p,
hsa-miR-629-5p, hsa-miR-329-3p, hsa-miR-548ah-3p, hsa-miR-2467-5p, hsa-miR-4665-5p, hsa-miR-6765-3p, hsa-miR-4763-5p, hsa-miR-125b-5p, hsa-miR-7855-5p, hsa-miR-605-3p, hsa-miR-27a-5p, hsa-miR-516a-3p, hsa-miR-7851-3p, hsa-miR-187-5p, hsa-miR-1236-3p, hsa-miR-603, hsa-miR-19b-2-5p, hsa-miR-3978, hsa-miR-607, hsa-miR-221-3p, hsa-miR-512-3p, hsa-miR-8066, hsa-miR-4268, hsa-miR-4756-5p, hsa-miR-3910,
hsa-miR-6804-3p, hsa-miR-92b-3p, hsa-miR-656-3p, hsa-miR-30d-3p, hsa-miR-6840-3p, hsa-miR-32-5p, hsa-miR-5007-5p, hsa-miR-155-5p, hsa-let-7c-3p, hsa-miR-4766-5p, hsa-miR-320c, hsa-miR-4722-5p, hsa-miR-643, hsa-miR-548t-3p, hsa-miR-3650, hsa-miR-4284, hsa-miR-6817-3p, hsa-miR-939-3p, hsa-miR-4691-5p, hsa-miR-548ah-5p, hsa-miR-3141, hsa-miR-2355-5p, hsa-miR-4789-3p, hsa-miR-3690, hsa-miR-218-5p,
hsa-miR-30a-3p, hsa-miR-1285-5p, hsa-miR-455-3p, hsa-miR-6847-3p, hsa-miR-520b-3p, hsa-miR-6819-3p, hsa-miR-335-5p, hsa-miR-548aq-3p, hsa-miR-6823-5p, hsa-miR-3925-3p, hsa-miR-6873-3p, hsa-miR-616-5p, hsa-miR-6727-3p, hsa-miR-6787-3p, hsa-miR-4782-5p, hsa-miR-887-5p, hsa-miR-515-5p, hsa-miR-186-3p, hsa-miR-3613-3p, hsa-miR-548aa, hsa-miR-4270, hsa-miR-505-3p, hsa-miR-5681a, hsa-miR-8064, hsa-miR-4763-3p,
hsa-miR-18a-3p, hsa-miR-4292, hsa-miR-6737-5p, hsa-miR-6516-3p, hsa-miR-6736-3p, hsa-miR-6770-5p, hsa-miR-34a-3p, hsa-miR-4783-5p, hsa-miR-4478, hsa-miR-3617-5p, hsa-miR-1-3p, hsa-miR-642a-3p, hsa-miR-3157-5p, hsa-miR-7703, hsa-miR-3689b-3p, hsa-miR-4505, hsa-miR-670-3p, hsa-miR-5698, hsa-miR-6873-5p, hsa-miR-3679-3p, hsa-miR-1237-3p, hsa-miR-136-3p, hsa-miR-4638-5p, hsa-miR-4503, hsa-miR-302b-3p,
hsa-miR-93-3p, hsa-miR-519d-3p, hsa-miR-4750-3p, hsa-miR-4534, hsa-miR-3672, hsa-miR-558, hsa-miR-3919, hsa-miR-302a-3p, hsa-miR-30b-5p, hsa-miR-3188, hsa-miR-6792-5p, hsa-miR-4649-3p, hsa-miR-20a-5p, hsa-miR-3133, hsa-miR-6515-3p, hsa-miR-3144-5p, hsa-miR-6128, hsa-miR-619-5p, hsa-miR-3927-3p, hsa-miR-3941, hsa-miR-6805-3p, hsa-miR-124-5p, hsa-miR-25-3p, hsa-miR-142-3p, hsa-miR-1228-3p,
hsa-miR-210-5p, hsa-miR-6810-3p, hsa-miR-7106-5p, hsa-miR-202-3p, hsa-miR-548x-3p, hsa-miR-3150b-3p, hsa-miR-3154, hsa-miR-551b-5p, hsa-miR-5706, hsa-miR-181b-5p, hsa-miR-6821-3p, hsa-miR-7843-3p, hsa-miR-7152-5p, hsa-miR-4653-3p, hsa-miR-449c-5p, hsa-miR-4446-5p, hsa-miR-4254, hsa-miR-6501-5p, hsa-miR-136-5p, hsa-miR-6878-3p, hsa-miR-618, hsa-miR-25-5p, hsa-miR-4768-3p, hsa-miR-4528, hsa-miR-373-5p,
hsa-miR-127-5p, hsa-miR-1224-3p, hsa-miR-3177-5p, hsa-miR-184, hsa-miR-6840-5p, hsa-miR-4640-5p, hsa-miR-302d-5p, hsa-miR-7113-5p, hsa-miR-6777-3p, hsa-miR-615-5p, hsa-miR-182-5p, hsa-miR-6769a-3p, hsa-miR-5588-3p, hsa-miR-3975, hsa-miR-3649, hsa-miR-544a, hsa-miR-6130, hsa-miR-661, hsa-miR-1204, hsa-miR-744-5p, hsa-miR-563, hsa-miR-7160-3p, hsa-miR-335-3p, hsa-miR-6752-5p, hsa-miR-6848-5p,
hsa-miR-411-5p, hsa-miR-1911-3p, hsa-miR-320a-3p, hsa-miR-5586-3p, hsa-miR-4524a-5p, hsa-miR-6502-3p, hsa-miR-98-5p, hsa-miR-192-5p, hsa-miR-6883-5p, hsa-miR-6890-3p, hsa-miR-106a-3p, hsa-miR-195-5p, hsa-miR-518a-5p, hsa-miR-8068, hsa-miR-4761-3p, hsa-miR-3671, hsa-miR-6871-5p, hsa-miR-410-3p, hsa-miR-4252, hsa-miR-363-3p, hsa-miR-7-5p, hsa-miR-7843-5p, hsa-miR-145-5p, hsa-miR-6784-3p, hsa-miR-1237-5p,
hsa-miR-495-3p

microRNA set: exocytosis (GO:0006887)
